Organism: Homo sapiens
Source: Enrichr library DisGeNET
Set type: genes associated with a disease
Resource: https://www.disgenet.org

Genes (19):
AKAP6, AUTS2, BRWD3, CAMTA1, EMX2OS, ENOX1, ESRRG, FHIT, KIAA1755, KLF12, LINC00971, LINC01798, MIR9-2HG, NRG3, NXPH4, PKNOX2, PRR5L, RBFOX1, TRIM44

Gene set: Autosomal dominant compelling helio ophthalmic outburst syndrome
